Organism: Macaca mulatta
Source: Gene Ontology annotations
Aspect: molecular function
Evidence codes: IBA biological aspect of ancestor; IEA electronic annotation

Genes annotated directly (3):
- KCNJ5 (potassium inwardly rectifying channel subfamily J member 5): enables, IEA
- KCNA5 (potassium voltage-gated channel subfamily A member 5): enables, IEA
- KCNQ1 (potassium voltage-gated channel subfamily Q member 1): enables, IBA; IEA

GO term: voltage-gated potassium channel activity involved in atrial cardiac muscle cell action potential repolarization
Enables the transmembrane transfer of a potassium ion by a voltage-gated channel through the plasma membrane of an atrial cardiomyocyte contributing to the repolarization phase of an action potential. A voltage-gated channel is a channel whose open state is dependent on the voltage across the membrane in which it is embedded.
Identifier: GO:0086089
Synonyms: voltage-gated potassium channel activity involved in atrial cardiomyocyte action potential repolarization
Parent terms: is a voltage-gated potassium channel activity involved in cardiac muscle cell action potential repolarization
